Organism: Homo sapiens
Source: Rat Genome Database disease ontology annotations
Evidence codes: IAGP association of genotype and phenotype; ISS sequence or structural similarity

Genes annotated directly (1):
- DRC1 (dynein regulatory complex subunit 1): IAGP from ClinVar; IAGP from OMIM; IAGP from ClinVar PMID:23354437; 4 more

Disease: primary ciliary dyskinesia 21
A primary ciliary dyskinesia that is characterized by autosomal recessive inheritance with a missing Nexin link, infantile onset of chronic sinopulmonary infections, and has material basis in homozygous mutation in the DRC1 gene on chromosome 2p23.
Identifier: DOID:0110596
Synonyms: CILD21; primary ciliary dyskinesia 21 without situs inversus
Parent terms: is a primary ciliary dyskinesia
